PMC10168696-elife-81370-supp5.xlsx-cord Down Flow up-Unnamed 0
Homo sapiens, Enrichr library Rummagene signatures

Study: PMC10168696
Set type: gene sets mined from supplementary tables of open-access papers
Resource: https://rummagene.com/

Labelled up (119):
- HOXB5 (homeobox B5)
- SCD (stearoyl-CoA desaturase)
- CCDC34 (coiled-coil domain containing 34)
- NECTIN1 (nectin cell adhesion molecule 1)
- TRNP1 (TMF1 regulated nuclear protein 1)
- SLC35E4 (solute carrier family 35 member E4)
- HPCAL1 (hippocalcin like 1)
- OSGIN1 (oxidative stress induced growth inhibitor 1)
- CD320 (CD320 molecule)
- CORO6 (coronin 6)
- LAMB3 (laminin subunit beta 3)
- FRMD8 (FERM domain containing 8)
- TUSC2 (tumor suppressor 2, mitochondrial calcium regulator)
- SYNJ2 (synaptojanin 2)
- ASTN2 (astrotactin 2)
- OAF (out at first homolog)
- PLCB3 (phospholipase C beta 3)
- PEDS1 (plasmanylethanolamine desaturase 1)
- TRIM7 (tripartite motif containing 7)
- STC1 (stanniocalcin 1)
- CAMK1 (calcium/calmodulin dependent protein kinase I)
- HPSE (heparanase)
- CDC25B (cell division cycle 25B)
- EFNB1 (ephrin B1)
- H2BC5 (H2B clustered histone 5)
- SLC29A1 (solute carrier family 29 member 1 (Augustine blood group))
- KRTCAP2 (keratinocyte associated protein 2)
- TEAD4 (TEA domain transcription factor 4)
- CARD6 (caspase recruitment domain family member 6)
- H3C14 (H3 clustered histone 14)
- ATP6V1D (ATPase H+ transporting V1 subunit D)
- S100A6 (S100 calcium binding protein A6)
- MRPL9 (mitochondrial ribosomal protein L9)
- MELTF (melanotransferrin)
- NDE1 (nudE neurodevelopment protein 1)
- GCKR (glucokinase regulator)
- IGFBP6 (insulin like growth factor binding protein 6)
- CEP295 (centrosomal protein 295)
- SCUBE1 (signal peptide, CUB domain and EGF like domain containing 1)
- ADAMTS9 (ADAM metallopeptidase with thrombospondin type 1 motif 9)
- ADGRG1 (adhesion G protein-coupled receptor G1)
- COPS8 (COP9 signalosome subunit 8)
- BIN1 (bridging integrator 1)
- PLOD3 (procollagen-lysine,2-oxoglutarate 5-dioxygenase 3)
- LMO7 (LIM domain 7)
- AKR1B1 (aldo-keto reductase family 1 member B)
- H2BC11 (H2B clustered histone 11)
- H3C15 (H3 clustered histone 15)
- PRRX1 (paired related homeobox 1)
- H2BC13 (H2B clustered histone 13)
- STRIP2 (striatin interacting protein 2)
- CDC42EP2 (CDC42 effector protein 2)
- SMAGP (small cell adhesion glycoprotein)
- PNPO (pyridoxamine 5'-phosphate oxidase)
- ITPR3 (inositol 1,4,5-trisphosphate receptor type 3)
- SHISA2 (shisa family member 2)
- IFT22 (intraflagellar transport 22)
- SPATA18 (spermatogenesis associated 18)
- COL13A1 (collagen type XIII alpha 1 chain)
- P2RY2 (purinergic receptor P2Y2)
- RCC1 (regulator of chromosome condensation 1)
- H2AC25 (H2A clustered histone 25)
- PLAT (plasminogen activator, tissue type)
- FRMD8P1 (FERM domain containing 8 pseudogene 1)
- ATP11C (ATPase phospholipid transporting 11C (ATP11C blood group))
- SOAT1 (sterol O-acyltransferase 1)
- NRM (nurim)
- LRRC8D (leucine rich repeat containing 8 VRAC subunit D)
- GSDMC (gasdermin C)
- PLEK2 (pleckstrin 2)
- DRAM1 (DNA damage regulated autophagy modulator 1)
- CFAP20DC (CFAP20 domain containing)
- TRIM25 (tripartite motif containing 25)
- HYCC1 (hyccin PI4KA lipid kinase complex subunit 1)
- NQO1 (NAD(P)H quinone dehydrogenase 1)
- ELMOD1 (ELMO domain containing 1)
- H2AC4 (H2A clustered histone 4)
- EXOSC5 (exosome component 5)
- S100A2 (S100 calcium binding protein A2)
- ANPEP (alanyl aminopeptidase, membrane)
- CAPN2 (calpain 2)
- PELO (pelota mRNA surveillance and ribosome rescue factor)
- TKT (transketolase)
- CHST11 (carbohydrate sulfotransferase 11)
- MYLK2 (myosin light chain kinase 2)
- ADAMTSL1 (ADAMTS like 1)
- ACAT1 (acetyl-CoA acetyltransferase 1)
- G6PD (glucose-6-phosphate dehydrogenase)
- CYP1A1 (cytochrome P450 family 1 subfamily A member 1)
- SREBF2 (sterol regulatory element binding transcription factor 2)
- H3C2 (H3 clustered histone 2)
- HSPH1 (heat shock protein family H (Hsp110) member 1)
- EFHD2 (EF-hand domain family member D2)
- H3C13 (H3 clustered histone 13)
- NAGA (alpha-N-acetylgalactosaminidase)
- BCAR3 (BCAR3 adaptor protein, NSP family member)
- GGT5 (gamma-glutamyltransferase 5)
- NOB1 (NIN1 (RPN12) binding protein 1 homolog)
- RASGRP3 (RAS guanyl releasing protein 3)
- PHLDA3 (pleckstrin homology like domain family A member 3)
- CLCN5 (Cl-/H+ antiporter 5)
- ADAMTS4 (ADAM metallopeptidase with thrombospondin type 1 motif 4)
- TMEM106C (transmembrane protein 106C)
- EHMT2 (euchromatic histone lysine methyltransferase 2)
- LYAR (Ly1 antibody reactive)
- PEDS1-UBE2V1 (PEDS1-UBE2V1 readthrough)
- MRM1 (mitochondrial rRNA methyltransferase 1)
- SEMA3D (semaphorin 3D)
- H2AC8 (H2A clustered histone 8)
- RAC2 (Rac family small GTPase 2)
- ZNF185 (zinc finger protein 185 with LIM domain)
- EPS8L2 (EPS8 signaling adaptor L2)
- SLC25A19 (solute carrier family 25 member 19)
- TMEM171 (transmembrane protein 171)
- ST6GALNAC4 (ST6 N-acetylgalactosaminide alpha-2,6-sialyltransferase 4)
- PANK2 (pantothenate kinase 2)
- SCARB1 (scavenger receptor class B member 1)
- ABLIM3 (actin binding LIM protein family member 3)
- TACC2 (transforming acidic coiled-coil containing protein 2)
